Organism: Mus musculus
Source: Enrichr library ChEA 2022
Set type: target genes near binding peaks of a transcription factor in ChIP experiments
Resource: https://maayanlab.cloud/chea3/

Genes (138):
Abhd2 Abi2 Acly Acvr1c Ada Anapc4 Ank1 Arid2 Barx1 Baz1b Bmp2 Bmp4 Btg2 Ccar1 Ccng1 Cdc42ep3 Cdh12 Cenpf Chd9 Chn2 Col11a1 Col18a1 Col4a1 Cox5a Csmd3
Ctnnbl1 Dach1 Dcp1b Diaph3 Dicer1 Dlc1 Dmrt1 Dpp8 Dtna Edem1 Eif4g2 Emx1 Emx2 Epha7 Eras Esd Evc Evc2 Fbn1 Fbxl3 Fbxo9 Foxc1 Foxl2 Foxn1 Frmd4a
Gabrb3 Gkn1 Gng2 Gpr160 Gps2 Hddc3 Hes7 Hoxa7 Hpse2 Hsd17b4 Igf1r Il20ra Il4ra Itgb8 Jarid2 KLK2 Lemd3 Lgmn Lhx9 Lox Luzp4 Maml1 Pcm1 Mdn1 Mgst3
Mpzl1 MXRA5 Naaladl2 Nap1l1 Neil2 Nell2 Nlgn1 Nodal Nol4 Nr5a2 Ntn4 Opa1 Pax6 Pcdhgb1 Pcna Pgam1 Pias2 Pitx3 Pot1a Prss12 Rab33a Rab37 Rab3c Raf1 Rem1
Rgs2 Rhbdl2 Rnf40 Rp9 Rpl30 Scgn Senp1 Six3 Smpdl3a Smyd5 Sorcs2 Sox14 Sphk1 Sspn Stab2 Stk38l Sufu Taf11 Tbc1d5 Tbp Tbx15 Tes Thoc1 Tiam1 Tll1
Trim7 Trim8 Ttk Ube2l3 Upp1 Usp13 Usp48 Wdr1 Wdr4 Wdtc1 Xab2 Zfp516 ZNF160

Set: HOXD13 18407260 ChIP-ChIP DEVELOPING-LIMBS Mouse
Study: PMID:18407260
